Relations of Homo sapiens GPBP1L1 in MSigDB transcription factor motif sets, through Pathway Commons

GPBP1L1 has its expression controlled by CEBPA; ESRRA; IRF1; MEF2A; NKX2-1; RUNX1; RUNX2; SF1; TBP; VDR.